Organism: Homo sapiens
Source: DSigDB
Evidence: text mining of abstracts

Genes named with it (11):
- ALB (albumin): PMID 23277779, 23117990, 21896502, 21623471, 20842487
- CBLIF (cobalamin binding intrinsic factor): PMID 20071646, 21365456, 24596481, 20587489, 21312325, 22854512
- CYREN (cell cycle regulator of NHEJ): PMID 21947532, 23430814, 21352365, 23835272, 22849991, 20587489
- HBB (hemoglobin subunit beta): PMID 23262189, 21653798, 23776388, 23583557, 20424799, 21426888
- MMACHC (metabolism of cobalamin associated C): PMID 24889031, 21748409, 24011988, 20696242, 21497120, 20632110
- MMD (monocyte to macrophage differentiation associated): PMID 21677051, 23952031, 23236022, 23875847, 21992842, 24229560
- MMUT (methylmalonyl-CoA mutase): PMID 22792386, 20077088, 20486773, 23024777, 24330302, 20174775
- MTHFR (methylenetetrahydrofolate reductase): PMID 23508410, 22527285, 22584536, 21765920, 20082058, 22377700
- MTR (5-methyltetrahydrofolate-homocysteine methyltransferase): PMID 23499543, 20174775, 21748409, 23228515, 23402785, 22584536
- TNFAIP1 (TNF alpha induced protein 1): PMID 23269815, 22301932, 21593504, 21593512, 22788704, 23356638
- VIPR1 (vasoactive intestinal peptide receptor 1): PMID 23356638, 23783295, 23029349, 23857221, 21836078, 21865561

Compound: Methylmalonic acid
